Organism: Arabidopsis thaliana
Source: Plant Cistrome DAP-seq (O'Malley et al. 2016) (part 1 of 3)
Assay: DAP-seq on native, methylated leaf genomic DNA
Peaks: 17545
Target rule: peak summit from 1,000 bp upstream to 200 bp downstream of the gene start

Genes with a peak near their start (7501):
3BETAHSD/D1, 4CL1, 4CL8, 5PTASE11, 5PTase12, AAC1, AAC2, AACT1, AAE11, AAE12, AAE15, AAE16, AAH, AAO3, AAP1, AAP2, AAP3, AAPT2, AAR3, ABA4, ABAP1, ABC4, ABCA1, ABCA10, ABCA11,
ABCA12, ABCA2, ABCA3, ABCA4, ABCA9, ABCB1, ABCB15, ABCB17, ABCB19, ABCB20, ABCB28, ABCB5, ABCB6, ABCC10, ABCC12, ABCC2, ABCC3, ABCD1, ABCF5, ABCG10, ABCG11, ABCG13, ABCG18, ABCG2, ABCG20,
ABCG21, ABCG24, ABCG25, ABCG28, ABCG3, ABCG30, ABCG31, ABCG34, ABCG39, ABCG8, ABCI19, ABCI8, ABF1, ABF3, ABF4, ABH1, ABI1, ABI2, ABI5, ABIL2, ABIL3, ABO3, ABO5, ABR1, ACA.l,
ACA1, ACA10, ACA2, ACA6, ACA7, ACA8, ACA9, ACBP5, ACC1, ACD2, ACD32.1, ACD6, ACHT4, ACLA-2, ACLB-1, ACLB-2, ACO1, ACO2, ACP2, ACP3, ACR12, ACR4, ACR7, ACS, ACS10,
ACS11, ACS4, ACS5, ACS6, ACS8, ACT7, ACX1, ADA2B, ADC2, ADF1, ADF3, ADF7, ADK1, ADL6, ADNT1, ADR1, ADS1, ADS2, ADT1, AFB2, AFB4, AFB5, AFH14, AFP1, AFP2,
AGB1, AGC1.5, AGC1.7, AGC2-1, AGD1, AGD13, AGD2, AGD9, AGF2, AGG3, AGK2, AGL103, AGL20, AGL26, AGL28, AGL29, AGL31, AGL33, AGL36, AGL39, AGL42, AGL46, AGL54, AGL57, AGL66,
AGL71, AGL72, AGL78, AGL80, AGL83, AGL85, AGL87, AGL90, AGL91, AGL93, AGL95, AGL98, AGO2, AGO4, AGO5, AGO7, AGP15, AGP16, AGP18, AGP24, AGP31, AGP40, AGP6, AGP9, AGT3,
AGY1, AHL1, AHL19, AHL22, AHP1, AHP2, AHP3, AIF1, AIG2, AIL7, AILP1, AIM1, AIR3, AK-HSDH I, AKN2, AL4, AL5, AL6, ALA3, AlaAT1, ALAAT2, ALATS, ALC, ALDH11A3, ALDH2B4,
ALDH2B7, ALDH2C4, ALDH3H1, ALIS1, ALMT12, ALMT9, ALP, ALPHA-SNAP1, ALY3, AME3, AMK2, AMP1, AMSH1, AMT1;2, AN3, ANL2, ANNAT1, ANNAT2, ANNAT7, ANT, ANTR2, ANX1, AOC2, AOP1, AOS,
AOX1D, APC2, APC8, APD1, APE2, APG8A, APG9, APK2A, APK2B, APL1, APP1, APR1, APR2, APR3, APRL4, APRL5, APRL6, APRL7, APRR2, APS1, APS4, APT3, APT4, AR401, AR781,
ARA4, ARAB-1, ARAC1, ARAC5, ARAC9, ARASP, ARCK1, ARD3, ARD4, ARF1, ARF10, ARF13, ARF17, ARF18, ARF19, ARF22, ARF4, ARF6, ARF9, ARG1, ARI1, ARI15, ARI16, ARI3, ARI5,
ARI9, ARIA, ARK2, ARLA1A, ARLA1C, ARP8, ARPC1A, ARPC1B, ARR11, ARR4, ARR7, ARR9, ArRABA1h, ARSK1, AS1, ASE1, ASE2, ASG1, ASG5, ASG8, ASL15, ASP2, ASP3, ASPGA1, ASPGB1,
AST56, AST91, AT-HSFB2B, AT-P4H-1, AT1G01240, AT1G01260, AT1G01320, AT1G01400, AT1G01570, AT1G01980, AT1G02350, AT1G02360, AT1G02370, AT1G02391, AT1G02405, AT1G02410, AT1G02460, AT1G02475, AT1G02490, AT1G02540, AT1G02550, AT1G02610, AT1G02620, AT1G02660, AT1G02700,
AT1G02710, AT1G02890, AT1G02952, AT1G02965, AT1G02990, AT1G03050, AT1G03070, AT1G03180, AT1G03260, AT1G03270, AT1G03457, AT1G03560, AT1G03570, AT1G03590, AT1G03610, AT1G03710, AT1G03720, AT1G03730, AT1G03740, AT1G03760, AT1G03830, AT1G03982, AT1G04200, AT1G04230, AT1G04290,
AT1G04360, AT1G04390, AT1G04430, AT1G04570, AT1G04645, AT1G04700, AT1G04770, AT1G04780, AT1G04880, AT1G04890, AT1G04900, AT1G04910, AT1G04990, AT1G05090, AT1G05170, AT1G05240, AT1G05280, AT1G05340, AT1G05370, AT1G05440, AT1G05540, AT1G05575, AT1G05660, AT1G05970, AT1G05980,
AT1G05990, AT1G06002, AT1G06050, AT1G06060, AT1G06148, AT1G06149, AT1G06170, AT1G06380, AT1G06470, AT1G06690, AT1G06880, AT1G06890, AT1G06925, AT1G06930, AT1G07100, AT1G07128, AT1G07135, AT1G07190, AT1G07200, AT1G07220, AT1G07270, AT1G07280, AT1G07470, AT1G07480, AT1G07615,
AT1G07680, AT1G07690, AT1G07710, AT1G07728, AT1G07870, AT1G08035, AT1G08110, AT1G08160, AT1G08170, AT1G08220, AT1G08340, AT1G08390, AT1G08440, AT1G08592, AT1G08610, AT1G08800, AT1G09010, AT1G09060, AT1G09160, AT1G09230, AT1G09260, AT1G09370, AT1G09490, AT1G09500, AT1G09580,
AT1G09620, AT1G09625, AT1G09645, AT1G09794, AT1G09880, AT1G09920, AT1G09932, AT1G09980, AT1G10095, AT1G10140, AT1G10350, AT1G10385, AT1G10410, AT1G10650, AT1G10747, AT1G10750, AT1G10780, AT1G10790, AT1G10820, AT1G10865, AT1G10900, AT1G11070, AT1G11100, AT1G11110, AT1G11112,
AT1G11125, AT1G11160, AT1G11170, AT1G11175, AT1G11230, AT1G11240, AT1G11270, AT1G11362, AT1G11540, AT1G11608, AT1G11620, AT1G11660, AT1G11670, AT1G11770, AT1G11780, AT1G11785, AT1G11820, AT1G11925, AT1G11930, AT1G11950, AT1G11960, AT1G11970, AT1G12020, AT1G12050, AT1G12070,
AT1G12120, AT1G12130, AT1G12244, AT1G12330, AT1G12380, AT1G12423, AT1G12600, AT1G12620, AT1G12663, AT1G12665, AT1G12672, AT1G12870, AT1G12930, AT1G12990, AT1G13195, AT1G13360, AT1G13448, AT1G13470, AT1G13609, AT1G13630, AT1G13635, AT1G13640, AT1G13720, AT1G13730, AT1G13755,
AT1G13830, AT1G13840, AT1G13930, AT1G13940, AT1G14010, AT1G14020, AT1G14040, AT1G14250, AT1G14330, AT1G14340, AT1G14390, AT1G14460, AT1G14580, AT1G14640, AT1G14770, AT1G14910, AT1G14990, AT1G15015, AT1G15200, AT1G15420, AT1G15430, AT1G15490, AT1G15630, AT1G15640, AT1G15710,
AT1G15730, AT1G15740, AT1G15757, AT1G15772, AT1G15840, AT1G15920, AT1G15930, AT1G15940, AT1G15970, AT1G16260, AT1G16270, AT1G16360, AT1G16510, AT1G16670, AT1G16750, AT1G16760, AT1G16840, AT1G16858, AT1G16860, AT1G16950, AT1G17030, AT1G17145, AT1G17147, AT1G17150, AT1G17285,
AT1G17360, AT1G17665, AT1G17780, AT1G17830, AT1G17940, AT1G18130, AT1G18170, AT1G18470, AT1G18530, AT1G18550, AT1G18560, AT1G18610, AT1G18660, AT1G18700, AT1G18720, AT1G18740, AT1G18770, AT1G18773, AT1G18780, AT1G18990, AT1G19000, AT1G19010, AT1G19060, AT1G19070, AT1G19086,
AT1G19160, AT1G19170, AT1G19320, AT1G19410, AT1G19430, AT1G19450, AT1G19460, AT1G19490, AT1G19680, AT1G19840, AT1G19880, AT1G19960, AT1G20240, AT1G20250, AT1G20320, AT1G20370, AT1G20380, AT1G20590, AT1G20600, AT1G20640, AT1G20795, AT1G20823, AT1G20910, AT1G21000, AT1G21080,
AT1G21150, AT1G21326, AT1G21340, AT1G21350, AT1G21420, AT1G21480, AT1G21500, AT1G21510, AT1G21630, AT1G21651, AT1G21660, AT1G21670, AT1G21730, AT1G21738, AT1G21740, AT1G21810, AT1G21830, AT1G21920, AT1G21960, AT1G21990, AT1G22030, AT1G22060, AT1G22100, AT1G22110, AT1G22120,
AT1G22160, AT1G22170, AT1G22180, AT1G22190, AT1G22200, AT1G22250, AT1G22320, AT1G22403, AT1G22410, AT1G22460, AT1G22470, AT1G22490, AT1G22610, AT1G22700, AT1G22720, AT1G22730, AT1G22810, AT1G22850, AT1G22860, AT1G22930, AT1G22950, AT1G23000, AT1G23030, AT1G23037, AT1G23070,
AT1G23074, AT1G23100, AT1G23149, AT1G23150, AT1G23170, AT1G23201, AT1G23270, AT1G23300, AT1G23510, AT1G23570, AT1G23600, AT1G23650, AT1G23724, AT1G23790, AT1G23810, AT1G23980, AT1G24090, AT1G24110, AT1G24130, AT1G24140, AT1G24145, AT1G24147, AT1G24148, AT1G24200, AT1G24220,
AT1G24250, AT1G24270, AT1G24420, AT1G24620, AT1G24650, AT1G25240, AT1G25275, AT1G25400, AT1G25480, AT1G25500, AT1G25570, AT1G26290, AT1G26320, AT1G26400, AT1G26558, AT1G26610, AT1G26620, AT1G26796, AT1G26797, AT1G26850, AT1G26921, AT1G27000, AT1G27090, AT1G27190, AT1G27210,
AT1G27250, AT1G27430, AT1G27540, AT1G27565, AT1G27690, AT1G27750, AT1G27820, AT1G27880, AT1G27921, AT1G28000, AT1G28080, AT1G28100, AT1G28120, AT1G28190, AT1G28240, AT1G28260, AT1G28305, AT1G28310, AT1G28395, AT1G28410, AT1G28630, AT1G28680, AT1G29010, AT1G29020, AT1G29120,
AT1G29160, AT1G29220, AT1G29320, AT1G29620, AT1G29950, AT1G29951, AT1G29952, AT1G30050, AT1G30070, AT1G30080, AT1G30090, AT1G30160, AT1G30200, AT1G30240, AT1G30280, AT1G30320, AT1G30475, AT1G30740, AT1G30755, AT1G30780, AT1G30830, AT1G30870, AT1G31090, AT1G31130, AT1G31300,
AT1G31410, AT1G31540, AT1G31660, AT1G31690, AT1G31730, AT1G32020, AT1G32030, AT1G32090, AT1G32120, AT1G32190, AT1G32250, AT1G32280, AT1G32337, AT1G32360, AT1G32385, AT1G32460, AT1G32600, AT1G32700, AT1G32740, AT1G32910, AT1G32928, AT1G32930, AT1G33020, AT1G33055, AT1G33110,
AT1G33170, AT1G33220, AT1G33260, AT1G33330, AT1G33420, AT1G33470, AT1G33600, AT1G33607, AT1G33610, AT1G33612, AT1G33615, AT1G33750, AT1G33770, AT1G33810, AT1G33880, AT1G33900, AT1G33910, AT1G34150, AT1G34200, AT1G34315, AT1G34380, AT1G34392, AT1G34470, AT1G34500, AT1G34560,
AT1G34570, AT1G34640, AT1G34770, AT1G34844, AT1G35150, AT1G35170, AT1G35183, AT1G35350, AT1G35420, AT1G35510, AT1G35830, AT1G36050, AT1G36060, AT1G36070, AT1G36150, AT1G36320, AT1G36380, AT1G36510, AT1G36675, AT1G36730, AT1G36732, AT1G36940, AT1G36970, AT1G36980, AT1G36990,
AT1G42440, AT1G42470, AT1G42480, AT1G42525, AT1G42960, AT1G42980, AT1G43000, AT1G43010, AT1G43040, AT1G43140, AT1G43145, AT1G43320, AT1G43580, AT1G43630, AT1G43690, AT1G43810, AT1G43910, AT1G44020, AT1G44740, AT1G44810, AT1G44820, AT1G44920, AT1G44990, AT1G45000, AT1G45010,
AT1G45100, AT1G45150, AT1G45163, AT1G45165, AT1G45207, AT1G45243, AT1G45332, AT1G45403, AT1G45688, AT1G46840, AT1G47280, AT1G47317, AT1G47340, AT1G47380, AT1G47410, AT1G47480, AT1G47485, AT1G47497, AT1G47540, AT1G47578, AT1G47640, AT1G47670, AT1G47780, AT1G47790, AT1G47800,
AT1G47830, AT1G47885, AT1G47900, AT1G48040, AT1G48070, AT1G48080, AT1G48230, AT1G48450, AT1G48460, AT1G48580, AT1G48590, AT1G48610, AT1G48660, AT1G48670, AT1G48730, AT1G48750, AT1G48770, AT1G48912, AT1G48950, AT1G48970, AT1G48980, AT1G49050, AT1G49200, AT1G49260, AT1G49280,
AT1G49330, AT1G49350, AT1G49360, AT1G49420, AT1G49450, AT1G49475, AT1G49520, AT1G49580, AT1G49650, AT1G49830, AT1G49832, AT1G49900, AT1G49952, AT1G49960, AT1G50020, AT1G50040, AT1G50060, AT1G50080, AT1G50290, AT1G50325, AT1G50340, AT1G50350, AT1G50410, AT1G50450, AT1G50603,
AT1G50660, AT1G50670, AT1G50830, AT1G50880, AT1G50930, AT1G50954, AT1G51020, AT1G51035, AT1G51040, AT1G51210, AT1G51230, AT1G51240, AT1G51320, AT1G51330, AT1G51350, AT1G51355, AT1G51440, AT1G51520, AT1G51550, AT1G51570, AT1G51580, AT1G51610, AT1G51670, AT1G51790, AT1G51830,
AT1G51890, AT1G51900, AT1G51910, AT1G51970, AT1G52000, AT1G52110, AT1G52120, AT1G52300, AT1G52310, AT1G52320, AT1G52360, AT1G52370, AT1G52415, AT1G52420, AT1G52430, AT1G52470, AT1G52490, AT1G52550, AT1G52560, AT1G52565, AT1G52615, AT1G52618, AT1G52620, AT1G52680, AT1G52710,
AT1G52720, AT1G52730, AT1G52770, AT1G52855, AT1G52857, AT1G52900, AT1G53050, AT1G53110, AT1G53190, AT1G53200, AT1G53210, AT1G53285, AT1G53290, AT1G53345, AT1G53380, AT1G53400, AT1G53420, AT1G53460, AT1G53633, AT1G53690, AT1G53770, AT1G53935, AT1G53980, AT1G54010, AT1G54020,
AT1G54095, AT1G54200, AT1G54217, AT1G54240, AT1G54280, AT1G54310, AT1G54385, AT1G54440, AT1G54450, AT1G54460, AT1G54530, AT1G54620, AT1G54640, AT1G54720, AT1G54740, AT1G54770, AT1G54775, AT1G54790, AT1G54820, AT1G54840, AT1G54850, AT1G54930, AT1G55205, AT1G55220, AT1G55230,
AT1G55340, AT1G55430, AT1G55550, AT1G55615, AT1G55770, AT1G55805, AT1G56020, AT1G56145, AT1G56220, AT1G56230, AT1G56380, AT1G56400, AT1G56553, AT1G56660, AT1G57550, AT1G57600, AT1G57710, AT1G57730, AT1G57775, AT1G57790, AT1G57835, AT1G57850, AT1G58025, AT1G58050, AT1G58055,
AT1G58110, AT1G58242, AT1G58245, AT1G58320, AT1G58590, AT1G59453, AT1G59550, AT1G59660, AT1G59835, AT1G59950, AT1G60000, AT1G60080, AT1G60110, AT1G60160, AT1G60230, AT1G60300, AT1G60380, AT1G60410, AT1G60420, AT1G60560, AT1G60570, AT1G60580, AT1G60670, AT1G60730, AT1G60740,
AT1G60760, AT1G60890, AT1G60990, AT1G61060, AT1G61065, AT1G61080, AT1G61100, AT1G61105, AT1G61165, AT1G61170, AT1G61180, AT1G61230, AT1G61330, AT1G61460, AT1G61470, AT1G61620, AT1G61640, AT1G61660, AT1G61688, AT1G61730, AT1G61750, AT1G61770, AT1G61840, AT1G61900, AT1G61920,
AT1G61930, AT1G62020, AT1G62030, AT1G62045, AT1G62050, AT1G62170, AT1G62301, AT1G62305, AT1G62310, AT1G62320, AT1G62370, AT1G62410, AT1G62420, AT1G62422, AT1G62480, AT1G62520, AT1G62530, AT1G62660, AT1G62770, AT1G62790, AT1G62840, AT1G62863, AT1G62870, AT1G62880, AT1G63010,
AT1G63055, AT1G63057, AT1G63060, AT1G63170, AT1G63190, AT1G63210, AT1G63220, AT1G63240, AT1G63290, AT1G63410, AT1G63420, AT1G63430, AT1G63470, AT1G63480, AT1G63522, AT1G63530, AT1G63640, AT1G63720, AT1G63810, AT1G63820, AT1G63830, AT1G63840, AT1G63850, AT1G63855, AT1G63950,
AT1G64050, AT1G64065, AT1G64150, AT1G64180, AT1G64210, AT1G64290, AT1G64300, AT1G64330, AT1G64420, AT1G64430, AT1G64470, AT1G64590, AT1G64610, AT1G64650, AT1G64830, AT1G64840, AT1G64850, AT1G64870, AT1G64880, AT1G65000, AT1G65180, AT1G65210, AT1G65240, AT1G65250, AT1G65295,
AT1G65342, AT1G65690, AT1G65720, AT1G65780, AT1G65845, AT1G65850, AT1G65920, AT1G65990, AT1G66000, AT1G66080, AT1G66090, AT1G66100, AT1G66110, AT1G66130, AT1G66173, AT1G66180, AT1G66310, AT1G66320, AT1G66420, AT1G66480, AT1G66553, AT1G66620, AT1G66690, AT1G66760, AT1G66780,
AT1G66790, AT1G66800, AT1G66830, AT1G66855, AT1G66930, AT1G67050, AT1G67150, AT1G67238, AT1G67250, AT1G67280, AT1G67300, AT1G67310, AT1G67328, AT1G67340, AT1G67420, AT1G67430, AT1G67480, AT1G67510, AT1G67520, AT1G67570, AT1G67580, AT1G67590, AT1G67623, AT1G67635, AT1G67720,
AT1G67800, AT1G67890, AT1G67900, AT1G68160, AT1G68238, AT1G68240, AT1G68250, AT1G68330, AT1G68340, AT1G68350, AT1G68360, AT1G68390, AT1G68410, AT1G68420, AT1G68440, AT1G68470, AT1G68490, AT1G68552, AT1G68580, AT1G68600, AT1G68630, AT1G68710, AT1G68730, AT1G68770, AT1G68780,
AT1G68920, AT1G68950, AT1G69060, AT1G69070, AT1G69150, AT1G69170, AT1G69360, AT1G69420, AT1G69430, AT1G69450, AT1G69570, AT1G69580, AT1G69587, AT1G69610, AT1G69818, AT1G69825, AT1G69840, AT1G69860, AT1G69910, AT1G70050, AT1G70080, AT1G70200, AT1G70209, AT1G70250, AT1G70420,
AT1G70430, AT1G70470, AT1G70590, AT1G70640, AT1G70680, AT1G70740, AT1G70780, AT1G70782, AT1G70820, AT1G70860, AT1G70900, AT1G71140, AT1G71240, AT1G71450, AT1G71460, AT1G71470, AT1G71528, AT1G71680, AT1G71690, AT1G71691, AT1G71828, AT1G71840, AT1G71866, AT1G71870, AT1G71900,
AT1G71940, AT1G71950, AT1G71980, AT1G72020, AT1G72030, AT1G72070, AT1G72080, AT1G72090, AT1G72141, AT1G72160, AT1G72170, AT1G72180, AT1G72410, AT1G72416, AT1G72430, AT1G72460, AT1G72500, AT1G72510, AT1G72550, AT1G72720, AT1G72740, AT1G72760, AT1G72790, AT1G72800, AT1G72860,
AT1G72890, AT1G73120, AT1G73130, AT1G73200, AT1G73210, AT1G73350, AT1G73390, AT1G73460, AT1G73480, AT1G73510, AT1G73600, AT1G73602, AT1G73610, AT1G73630, AT1G73660, AT1G73760, AT1G73770, AT1G73875, AT1G73885, AT1G73950, AT1G74140, AT1G74205, AT1G74330, AT1G74448, AT1G74450,
AT1G74470, AT1G74490, AT1G74510, AT1G74530, AT1G74570, AT1G74580, AT1G74630, AT1G74840, AT1G74870, AT1G74940, AT1G75050, AT1G75190, AT1G75230, AT1G75370, AT1G75400, AT1G75580, AT1G75620, AT1G75720, AT1G75770, AT1G75890, AT1G76110, AT1G76140, AT1G76170, AT1G76350, AT1G76380,
AT1G76480, AT1G76580, AT1G76610, AT1G76660, AT1G76720, AT1G76728, AT1G76810, AT1G76820, AT1G76870, AT1G76878, AT1G76880, AT1G77060, AT1G77090, AT1G77093, AT1G77290, AT1G77310, AT1G77460, AT1G77525, AT1G77610, AT1G77682, AT1G77790, AT1G77800, AT1G77810, AT1G77830, AT1G77840,
AT1G77880, AT1G77960, AT1G77992, AT1G78060, AT1G78110, AT1G78210, AT1G78230, AT1G78265, AT1G78310, AT1G78410, AT1G78420, AT1G78450, AT1G78460, AT1G78470, AT1G78480, AT1G78500, AT1G78910, AT1G78922, AT1G78940, AT1G78995, AT1G79090, AT1G79100, AT1G79260, AT1G79300, AT1G79470,
AT1G79480, AT1G79510, AT1G79640, AT1G79710, AT1G79720, AT1G79910, AT1G79970, AT1G80170, AT1G80180, AT1G80200, AT1G80245, AT1G80280, AT1G80360, AT1G80440, AT1G80470, AT1G80530, AT1G80690, AT1G80700, AT1G80720, AT1G80831, AT1G80870, AT1G80930, AT1G80940, AT1G80950, AT1G80960,
AT2G01010, AT2G01020, AT2G01021, AT2G01023, AT2G01300, AT2G01422, AT2G01480, AT2G01580, AT2G01600, AT2G01630, AT2G01640, AT2G01680, AT2G01690, AT2G01820, AT2G01913, AT2G01970, AT2G01990, AT2G02060, AT2G02103, AT2G02148, AT2G02170, AT2G02370, AT2G02400, AT2G02410, AT2G02490,
AT2G02515, AT2G02520, AT2G02640, AT2G02780, AT2G02870, AT2G02880, AT2G02890, AT2G02900, AT2G03000, AT2G03130, AT2G03140, AT2G03250, AT2G03270, AT2G03280, AT2G03300, AT2G03350, AT2G03360, AT2G03380, AT2G03420, AT2G03460, AT2G03470, AT2G03490, AT2G03500, AT2G03560, AT2G03580,
AT2G03640, AT2G03780, AT2G03790, AT2G03810, AT2G03822, AT2G03913, AT2G03930, AT2G03932, AT2G03933, AT2G03936, AT2G04063, AT2G04066, AT2G04070, AT2G04080, AT2G04100, AT2G04115, AT2G04190, AT2G04220, AT2G04400, AT2G04500, AT2G04675, AT2G04680, AT2G04795, AT2G04870, AT2G04925,
AT2G04930, AT2G05050, AT2G05260, AT2G05310, AT2G05350, AT2G05420, AT2G05580, AT2G05590, AT2G05600, AT2G05632, AT2G05635, AT2G05642, AT2G05645, AT2G05752, AT2G05755, AT2G05760, AT2G05765, AT2G05786, AT2G05790, AT2G05970, AT2G06000, AT2G06002, AT2G06020, AT2G06090, AT2G06095,
AT2G06420, AT2G07042, AT2G07170, AT2G07180, AT2G07362, AT2G07521, AT2G07687, AT2G10020, AT2G10260, AT2G10537, AT2G10608, AT2G10931, AT2G10975, AT2G11200, AT2G11852, AT2G11910, AT2G12400, AT2G12900, AT2G12945, AT2G13290, AT2G13350, AT2G13430, AT2G13440, AT2G13463, AT2G13660,
AT2G13665, AT2G13690, AT2G13720, AT2G13900, AT2G14045, AT2G14060, AT2G14070, AT2G14080, AT2G14160, AT2G14247, AT2G14440, AT2G14500, AT2G14660, AT2G14690, AT2G14692, AT2G14700, AT2G14760, AT2G14830, AT2G14835, AT2G14880, AT2G14910, AT2G15000, AT2G15180, AT2G15220, AT2G15240,
AT2G15270, AT2G15292, AT2G15345, AT2G15440, AT2G15555, AT2G15560, AT2G15580, AT2G15760, AT2G15830, AT2G15980, AT2G16050, AT2G16190, AT2G16220, AT2G16270, AT2G16365, AT2G16490, AT2G16505, AT2G16530, AT2G16586, AT2G16730, AT2G16790, AT2G16800, AT2G16860, AT2G16870, AT2G16900,
AT2G16960, AT2G17010, AT2G17070, AT2G17110, AT2G17240, AT2G17500, AT2G17600, AT2G17680, AT2G17723, AT2G17785, AT2G17787, AT2G17830, AT2G17845, AT2G17850, AT2G17990, AT2G18070, AT2G18100, AT2G18110, AT2G18140, AT2G18162, AT2G18193, AT2G18240, AT2G18360, AT2G18370, AT2G18560,
AT2G18690, AT2G18780, AT2G18840, AT2G18850, AT2G18910, AT2G18938, AT2G18970, AT2G19120, AT2G19130, AT2G19160, AT2G19180, AT2G19220, AT2G19240, AT2G19320, AT2G19420, AT2G19440, AT2G19460, AT2G19550, AT2G19572, AT2G19582, AT2G19796, AT2G19802, AT2G19880, AT2G20050, AT2G20060,
AT2G20070, AT2G20100, AT2G20170, AT2G20210, AT2G20230, AT2G20280, AT2G20360, AT2G20390, AT2G20400, AT2G20420, AT2G20453, AT2G20463, AT2G20470, AT2G20619, AT2G20635, AT2G20650, AT2G20725, AT2G20740, AT2G20920, AT2G21100, AT2G21130, AT2G21185, AT2G21190, AT2G21230, AT2G21235,
AT2G21237, AT2G21300, AT2G21420, AT2G21465, AT2G21530, AT2G21570, AT2G21655, AT2G21780, AT2G21850, AT2G21930, AT2G22050, AT2G22060, AT2G22070, AT2G22100, AT2G22110, AT2G22120, AT2G22270, AT2G22320, AT2G22340, AT2G22345, AT2G22426, AT2G22460, AT2G22510, AT2G22520, AT2G22600,
AT2G22620, AT2G22720, AT2G22730, AT2G22760, AT2G22790, AT2G22795, AT2G22807, AT2G22880, AT2G22890, AT2G22900, AT2G22930, AT2G22942, AT2G23090, AT2G23093, AT2G23120, AT2G23210, AT2G23270, AT2G23300, AT2G23360, AT2G23440, AT2G23680, AT2G23690, AT2G23700, AT2G23755, AT2G23780,
AT2G23790, AT2G23900, AT2G23950, AT2G24020, AT2G24060, AT2G24140, AT2G24170, AT2G24230, AT2G24285, AT2G24290, AT2G24310, AT2G24340, AT2G24360, AT2G24410, AT2G24420, AT2G24460, AT2G24530, AT2G24600, AT2G24617, AT2G24670, AT2G24690, AT2G24692, AT2G24693, AT2G24735, AT2G24755,
AT2G24800, AT2G24810, AT2G24860, AT2G24945, AT2G24950, AT2G24970, AT2G24990, AT2G25050, AT2G25052, AT2G25150, AT2G25190, AT2G25300, AT2G25305, AT2G25312, AT2G25320, AT2G25330, AT2G25430, AT2G25460, AT2G25480, AT2G25560, AT2G25590, AT2G25697, AT2G25720, AT2G25730, AT2G25770,
AT2G25790, AT2G25920, AT2G25970, AT2G26110, AT2G26120, AT2G26160, AT2G26190, AT2G26210, AT2G26230, AT2G26340, AT2G26355, AT2G26450, AT2G26470, AT2G26500, AT2G26680, AT2G26720, AT2G26730, AT2G26780, AT2G26800, AT2G26840, AT2G26860, AT2G26882, AT2G26920, AT2G26940, AT2G26970,
AT2G27090, AT2G27180, AT2G27200, AT2G27240, AT2G27290, AT2G27320, AT2G27360, AT2G27385, AT2G27500, AT2G27505, AT2G27590, AT2G27680, AT2G27700, AT2G27710, AT2G27770, AT2G27800, AT2G28010, AT2G28040, AT2G28090, AT2G28150, AT2G28220, AT2G28310, AT2G28330, AT2G28370, AT2G28430,
AT2G28440, AT2G28540, AT2G28580, AT2G28660, AT2G28671, AT2G28770, AT2G28920, AT2G29020, AT2G29060, AT2G29065, AT2G29250, AT2G29260, AT2G29430, AT2G29500, AT2G29510, AT2G29605, AT2G29660, AT2G29780, AT2G29790, AT2G29800, AT2G29810, AT2G29820, AT2G29910, AT2G29920, AT2G30020,
AT2G30120, AT2G30160, AT2G30270, AT2G30300, AT2G30310, AT2G30362, AT2G30460, AT2G30560, AT2G30600, AT2G30650, AT2G30670, AT2G30690, AT2G30695, AT2G30720, AT2G30766, AT2G30830, AT2G30850, AT2G30990, AT2G31005, AT2G31040, AT2G31050, AT2G31090, AT2G31130, AT2G31140, AT2G31240,
AT2G31271, AT2G31335, AT2G31370, AT2G31390, AT2G31410, AT2G31420, AT2G31425, AT2G31480, AT2G31490, AT2G31540, AT2G31550, AT2G31670, AT2G31740, AT2G31850, AT2G31940, AT2G32040, AT2G32070, AT2G32240, AT2G32275, AT2G32280, AT2G32295, AT2G32310, AT2G32340, AT2G32360, AT2G32487,
AT2G32710, AT2G32785, AT2G32788, AT2G32885, AT2G33000, AT2G33006, AT2G33010, AT2G33160, AT2G33320, AT2G33400, AT2G33410, AT2G33490, AT2G33509, AT2G33620, AT2G33845, AT2G33850, AT2G34050, AT2G34060, AT2G34110, AT2G34123, AT2G34185, AT2G34186, AT2G34190, AT2G34200, AT2G34310,
AT2G34360, AT2G34400, AT2G34480, AT2G34590, AT2G34670, AT2G34990, AT2G35040, AT2G35050, AT2G35080, AT2G35090, AT2G35130, AT2G35140, AT2G35155, AT2G35220, AT2G35310, AT2G35390, AT2G35410, AT2G35470, AT2G35480, AT2G35640, AT2G35658, AT2G35790, AT2G35830, AT2G36180, AT2G36200,
AT2G36220, AT2G36325, AT2G36410, AT2G36500, AT2G36540, AT2G36650, AT2G36680, AT2G36710, AT2G36881, AT2G36916, AT2G36920, AT2G36940, AT2G37130, AT2G37200, AT2G37220, AT2G37290, AT2G37362, AT2G37370, AT2G37420, AT2G37520, AT2G37530, AT2G37585, AT2G37650, AT2G37730, AT2G37750,
AT2G37960, AT2G37980, AT2G38090, AT2G38152, AT2G38180, AT2G38240, AT2G38330, AT2G38370, AT2G38390, AT2G38410, AT2G38420, AT2G38510, AT2G38610, AT2G38630, AT2G38710, AT2G38730, AT2G38800, AT2G38820, AT2G38950, AT2G38970, AT2G39000, AT2G39020, AT2G39300, AT2G39320, AT2G39440,
AT2G39530, AT2G39540, AT2G39620, AT2G39725, AT2G39750, AT2G39795, AT2G39850, AT2G39851, AT2G39870, AT2G39920, AT2G39950, AT2G39980, AT2G40070, AT2G40095, AT2G40116, AT2G40200, AT2G40205, AT2G40230, AT2G40270, AT2G40310, AT2G40400, AT2G40430, AT2G40460, AT2G40480, AT2G40510,
AT2G40520, AT2G40560, AT2G40570, AT2G40600, AT2G40620, AT2G40630, AT2G40815, AT2G40910, AT2G40935, AT2G41090, AT2G41233, AT2G41312, AT2G41410, AT2G41445, AT2G41475, AT2G41620, AT2G41640, AT2G41705, AT2G41820, AT2G41910, AT2G41920, AT2G41960, AT2G41980, AT2G41990, AT2G42030,
AT2G42040, AT2G42100, AT2G42360, AT2G42480, AT2G42485, AT2G42490, AT2G42510, AT2G42550, AT2G42910, AT2G42990, AT2G43018, AT2G43240, AT2G43340, AT2G43371, AT2G43375, AT2G43386, AT2G43445, AT2G43460, AT2G43465, AT2G43490, AT2G43500, AT2G43540, AT2G43580, AT2G43780, AT2G43795,
AT2G44090, AT2G44175, AT2G44210, AT2G44255, AT2G44290, AT2G44320, AT2G44330, AT2G44500, AT2G44670, AT2G44820, AT2G44940, AT2G44995, AT2G45315, AT2G45380, AT2G45390, AT2G45700, AT2G45710, AT2G45840, AT2G46000, AT2G46150, AT2G46160, AT2G46360, AT2G46560, AT2G46600, AT2G46620,
AT2G46690, AT2G46780, AT2G46915, AT2G47050, AT2G47250, AT2G47280, AT2G47330, AT2G47340, AT2G47350, AT2G47390, AT2G47660, AT2G47870, AT3G01060, AT3G01085, AT3G01185, AT3G01230, AT3G01260, AT3G01270, AT3G01310, AT3G01325, AT3G01327, AT3G01331, AT3G01380, AT3G01490, AT3G01516,
AT3G01710, AT3G01720, AT3G01730, AT3G01810, AT3G01880, AT3G01890, AT3G01930, AT3G02010, AT3G02220, AT3G02250, AT3G02290, AT3G02480, AT3G02510, AT3G02740, AT3G02750, AT3G02810, AT3G02820, AT3G02860, AT3G02880, AT3G02890, AT3G02910, AT3G03010, AT3G03020, AT3G03060, AT3G03070,
AT3G03100, AT3G03272, AT3G03280, AT3G03290, AT3G03440, AT3G03500, AT3G03550, AT3G03670, AT3G03770, AT3G03790, AT3G03940, AT3G03970, AT3G03980, AT3G04040, AT3G04050, AT3G04140, AT3G04550, AT3G04590, AT3G04660, AT3G04700, AT3G04732, AT3G04860, AT3G04920, AT3G04950, AT3G05000,
AT3G05100, AT3G05150, AT3G05170, AT3G05193, AT3G05220, AT3G05270, AT3G05320, AT3G05425, AT3G05430, AT3G05500, AT3G05540, AT3G05545, AT3G05610, AT3G05670, AT3G05700, AT3G05725, AT3G05727, AT3G05858, AT3G05905, AT3G05935, AT3G05940, AT3G05975, AT3G05980, AT3G06070, AT3G06125

Regulon: AT3G06220 binding targets
Family: REM
Product: AP2/B3-like transcriptional factor family protein
GEO sample: GSM1925621
